# exocyst localization (GO:0051601)

Organism: Danio rerio
Source: FishEnrichr library GO Biological Process 2018
Set type: genes annotated to a Gene Ontology biological process

Genes (13):
- exoc1 (exocyst complex component 1)
- exoc3 (exocyst complex component 3)
- exoc3l1 (exocyst complex component 3 like 1)
- exoc3l2a (exocyst complex component 3 like 2a)
- exoc3l2b (exocyst complex component 3 like 2b)
- exoc3l4 (exocyst complex component 3 like 4)
- exoc8 (exocyst complex component 8)
- si:dkey-196h17
- si:dkey-245p14
- si:dkey-45k15
- stxbp6l (syntaxin binding protein 6 (amisyn), like)
- tnfaip2a (tumor necrosis factor, alpha-induced protein 2a)
- tnfaip2b (tumor necrosis factor, alpha-induced protein 2b)
